mitochondrial small ribosomal subunit
Danio rerio, Gene Ontology annotations

The smaller of the two subunits of a mitochondrial ribosome.

Identifier: GO:0005763
Synonyms: mitochondrial ribosomal small subunit complex; mitochondrial ribosomal SSU complex
Parent terms: is a organellar small ribosomal subunit; is a mitochondrial protein-containing complex; part of mitochondrial ribosome
Aspect: cellular component
Evidence codes: IBA biological aspect of ancestor; IEA electronic annotation; ISS sequence or structural similarity

Genes annotated directly (10):
- mrps15 (mitochondrial ribosomal protein S15): part of, ISS; IBA
- mrps10 (mitochondrial ribosomal protein S10): part of, IEA; ISS
- mrps34 (mitochondrial ribosomal protein S34): part of, IBA
- mrps7 (mitochondrial ribosomal protein S7): part of, ISS; IBA; IEA
- mrps24 (mitochondrial ribosomal protein S24): part of, ISS
- mrps12 (mitochondrial ribosomal protein S12): part of, IEA
- mrps31 (mitochondrial ribosomal protein S31): part of, IEA
- mrps26 (mitochondrial ribosomal protein S26): part of, IEA; IBA
- mrps35 (mitochondrial ribosomal protein S35): part of, IBA
- mrps18a (mitochondrial ribosomal protein S18A): part of, IBA
